Transcription factor: Onecut2 (one cut domain, family member 2)
Species: Mus musculus
Database: TransmiR v3, ChIP-seq

Level 1: binding at a predicted promoter (166):
mmu-let-7a-2, mmu-let-7g, mmu-mir-100, mmu-mir-101a, mmu-mir-101b, mmu-mir-101c, mmu-mir-103-2, mmu-mir-10a, mmu-mir-1191b, mmu-mir-12196, mmu-mir-12198, mmu-mir-12201, mmu-mir-12202, mmu-mir-12203, mmu-mir-1231, mmu-mir-124-1, mmu-mir-125b-1, mmu-mir-125b-2, mmu-mir-129-2, mmu-mir-132, mmu-mir-134, mmu-mir-135a-2, mmu-mir-138-1, mmu-mir-138-2, mmu-mir-139,
mmu-mir-142b, mmu-mir-147, mmu-mir-152, mmu-mir-1668, mmu-mir-188, mmu-mir-1901, mmu-mir-190b, mmu-mir-191, mmu-mir-1942, mmu-mir-1946b, mmu-mir-1955, mmu-mir-1956, mmu-mir-1968, mmu-mir-211, mmu-mir-212, mmu-mir-219a-1, mmu-mir-23b, mmu-mir-24-1, mmu-mir-27b, mmu-mir-3062, mmu-mir-3063, mmu-mir-3064, mmu-mir-3065, mmu-mir-3067, mmu-mir-3069,
mmu-mir-3076, mmu-mir-3078, mmu-mir-3080, mmu-mir-3083b, mmu-mir-3084-2, mmu-mir-3097, mmu-mir-3099, mmu-mir-3101, mmu-mir-3103, mmu-mir-326, mmu-mir-331, mmu-mir-340, mmu-mir-344g, mmu-mir-3473f, mmu-mir-361, mmu-mir-362, mmu-mir-382, mmu-mir-3966, mmu-mir-3967, mmu-mir-423, mmu-mir-425, mmu-mir-449a, mmu-mir-449b, mmu-mir-449c, mmu-mir-466f-4,
mmu-mir-466j, mmu-mir-466q, mmu-mir-483, mmu-mir-485, mmu-mir-495, mmu-mir-500, mmu-mir-501, mmu-mir-5100, mmu-mir-5107, mmu-mir-5113, mmu-mir-5136, mmu-mir-532, mmu-mir-543, mmu-mir-544, mmu-mir-5617, mmu-mir-5625, mmu-mir-5626, mmu-mir-592, mmu-mir-6236, mmu-mir-6241, mmu-mir-6356, mmu-mir-6362, mmu-mir-6376, mmu-mir-6379, mmu-mir-6392,
mmu-mir-6405, mmu-mir-6412, mmu-mir-6418, mmu-mir-6481, mmu-mir-6537, mmu-mir-666, mmu-mir-667, mmu-mir-668, mmu-mir-670, mmu-mir-6715, mmu-mir-675, mmu-mir-688, mmu-mir-6896, mmu-mir-6898, mmu-mir-690, mmu-mir-6907, mmu-mir-6920, mmu-mir-6921, mmu-mir-6922, mmu-mir-6928, mmu-mir-6934, mmu-mir-6941, mmu-mir-6942, mmu-mir-6957, mmu-mir-697,
mmu-mir-6986, mmu-mir-6991, mmu-mir-6995, mmu-mir-7000, mmu-mir-7004, mmu-mir-7007, mmu-mir-7028, mmu-mir-7050, mmu-mir-7052, mmu-mir-7059, mmu-mir-706, mmu-mir-7060, mmu-mir-7067, mmu-mir-7079, mmu-mir-7085, mmu-mir-7117, mmu-mir-7118, mmu-mir-719, mmu-mir-7210, mmu-mir-7211, mmu-mir-7212, mmu-mir-7213, mmu-mir-7216, mmu-mir-7219, mmu-mir-7225,
mmu-mir-7237, mmu-mir-7243, mmu-mir-760, mmu-mir-7653, mmu-mir-7655, mmu-mir-7658, mmu-mir-7687, mmu-mir-8102, mmu-mir-8103, mmu-mir-8104, mmu-mir-8107, mmu-mir-8110, mmu-mir-8118, mmu-mir-8120, mmu-mir-9-2, mmu-mir-9768

Level 2: binding at a promoter supported by high-throughput data (37):
mmu-mir-106b, mmu-mir-137, mmu-mir-1839, mmu-mir-1843b, mmu-mir-186, mmu-mir-1958, mmu-mir-1982, mmu-mir-1983, mmu-mir-219b, mmu-mir-22, mmu-mir-25, mmu-mir-301a, mmu-mir-3068, mmu-mir-33, mmu-mir-343, mmu-mir-344f, mmu-mir-3572, mmu-mir-5123, mmu-mir-5133, mmu-mir-6899, mmu-mir-6910, mmu-mir-6945, mmu-mir-6951, mmu-mir-6953, mmu-mir-6958,
mmu-mir-6975, mmu-mir-6990, mmu-mir-6993, mmu-mir-7048, mmu-mir-7051, mmu-mir-7054, mmu-mir-7073, mmu-mir-721, mmu-mir-7668, mmu-mir-8094, mmu-mir-92b, mmu-mir-93
